Organism: Homo sapiens
Source: miEAA, miRTarBase mature

microRNAs (36):
hsa-miR-4668-5p, hsa-miR-192-5p, hsa-miR-361-3p, hsa-miR-6839-3p, hsa-miR-3940-5p, hsa-miR-150-5p, hsa-miR-6777-3p, hsa-miR-221-3p, hsa-miR-4507, hsa-miR-548aw, hsa-miR-645, hsa-miR-4478, hsa-miR-6835-3p, hsa-miR-552-5p, hsa-miR-548e-5p, hsa-miR-548g-5p, hsa-miR-4713-5p, hsa-miR-140-3p, hsa-miR-548x-5p, hsa-miR-1468-3p, hsa-miR-532-3p, hsa-miR-548f-5p, hsa-miR-203a-3p, hsa-miR-4301, hsa-miR-4286,
hsa-miR-2116-3p, hsa-miR-3613-3p, hsa-miR-629-5p, hsa-miR-4282, hsa-miR-6845-3p, hsa-miR-1238-3p, hsa-miR-502-5p, hsa-miR-548aj-5p, hsa-miR-4326, hsa-miR-7-5p, hsa-miR-3929

microRNA set: NFYA
